MAF (MAF bZIP transcription factor)
Homo sapiens, ChIP-Atlas target genes

Method: ChIP-seq peaks within 1 kb of the transcription start site, averaged over public experiments; at most 1,000 genes are listed

Genes ranked by mean peak score (1000):
ZNF3, NUF2, PMVK, BCL9, CLTC, POC5, ANXA2R, PCNP, ARRDC3, PDXK, BLMH, TNRC6A, HLA-E, CDK19, MTRNR2L8, PARP1, TTC22, FMN1, CRYBB2, ACP6, SNX24, TMCC2, MAP3K12, XPOT, PAXBP1,
YJU2, CMSS1, FKBP5, MCMBP, KCNIP4, SPATA13, TRMT112, PRDX5, H2BC8, H2AC8, LMBR1, PCYOX1L, SPTLC3, NREP, H4C8, RESF1, BAIAP2L2, HOXB13, RHOC, MDGA1, RHOBTB2, CATSPERH, CST9, SLITRK3, MTUS1,
CPLX2, MAF, ELMOD1, SPATA24, NAV3, PLA2G7, SPDYE14, SPDYE10, SLC16A6, ARSG, STX6, ELAVL2, TYR, MECOM, WT1, SLC38A9, ILF2, SLTM, INTS5, CABIN1, KNL1, CFAP418, CLEC7A, FBXO40, WBP4,
ELF1, SOX5, H3C10, LDB2, TFAP4, PHYH, CRACR2A, GBA1, GSTA4, CASC3, DOHH, RNASE4, RICTOR, ANG, SHOX2, HECW2, HMGN4, PSMB6, ADGRG1, MAP1LC3B2, RBFOX3, DCT, LUC7L2, FMC1-LUC7L2, FMC1,
DNAJA4, FOS, SPRTN, SLC37A4, EXOC8, ZNF462, C3AR1, MTRNR2L2, PLEKHH3, ELAPOR1, CFAP276, ANKRD39, FAM107B, PSMC2, RPRD2, CYSLTR2, RTCA, LOXL3, DOK1, PLEKHA2, CACNG2, HPF1, AFF1, ARHGEF2, NPAS3,
WASHC4, WDR74, QRFPR, PPP1R3E, PIK3R1, TLR4, SELENOK, IGFL2, KCNH2, KRTAP9-6, SNX16, POLR3E, PLA2G6, PPEF2, MAL2, H4C2, LIMS1, MDC1, RABGAP1L, CARD8, BASP1, C15orf61, IVNS1ABP, SLC35F3, GDI2,
ERAP1, KLK14, TMT1A, HOXC8, GOLGA6L6, KY, FNDC3B, KCNAB2, FOXN1, AIFM2, STIM1, WHRN, PRDM6, SCAND1, BCL6, RASGRP3, UBE2E3, RGS3, TP53I3, GABRA2, ALOX12B, FLI1, LACC1, CCDC122, MTAP,
HEMGN, RAPGEF2, SRI, MAT2B, SLCO2A1, RFFL, SS18L2, CCDC66, GDF5, SEMA4B, MIDN, ARIH2, ZBTB20, FMO4, GPSM3, CYB5R4, CRYBB1, TM2D2, ADAM9, PDE1A, SNU13, COL6A1, ZNF697, TMEM37, MDM2,
NFIA, RCSD1, EPSTI1, PPP2R2C, CEACAM4, SMG6, OR10G9, AXIN2, H4C16, B3GLCT, P2RY1, GNPDA1, EPDR1, STAT6, TCAF2, HSPA6, IDE, TSR1, SGSM2, LBR, KDELR1, HMGA2, H3C6, IL1R2, TMEM132B,
IL4I1, RPL26, VOPP1, EEA1, KCNIP3, CSAG3, NMRK1, USP17L7, LIMD1, B3GALT5, SERP1, EIF2A, RHBDD3, EWSR1, NCOA7, CHD4, ATP2C1, APBB1IP, KCNH7, SACM1L, CELF2, ZBTB38, TRMT1, DYNLRB2, LTA4H,
MT1X, ZMYM3, RPAP3, IL17REL, MGST3, PPFIBP2, PGCKA1, CLEC16A, OR10D3, PAQR4, CDC20B, UGT3A2, TUBB, PSG8, GLRA3, XK, FCHSD2, SECTM1, CD28, MEIS3, GART, ZFAND2A, PRMT8, GRHL3, CCN1,
HRAS, CCL3, MEIS2, FOXS1, DACH1, H2BC4, H2AC6, CELF4, P2RY6, ACTN2, SFXN5, C3orf86P, ZKSCAN3, CALHM5, DNPH1, ATAD2B, EXOC4, FCMR, SLITRK5, TMEM259, RAPH1, SPECC1, CYREN, MARCHF6, ALOXE3,
EIF3A, NCKAP1L, WNT9B, SEC24C, MRPL35, ZBTB14, SERPINB7, MRPL24, ARID5A, FRMD5, SEPSECS, TNR, TRPV1, CRYBA2, ATAD3C, FAM241A, B4GALT3, BTN3A3, LYZL2, LOC102723623, GOLGA6L22, TRIM47, RD3, GPR146, VPS37A,
CNOT7, IGSF5, DUSP14, VAV3, UBQLN2, SH2D2A, NTRK1, SYT8, ELAC2, SCN9A, KLHL32, CLIC2, SLC33A1, IRF2BP2, LRP1B, FAIM, EPHX2, APOBEC1, EVL, CDC73, WWP2, NEMF, ATP6V1H, ANKRD17, NDUFS7,
RYR3, LARP4, COPS3, PLSCR3, NALCN, CCDC146, SCML4, AP3M2, ALDH3A1, MYOM2, SHF, SLC16A9, GPR85, LGR6, EIF4B, OBSL1, INHA, TRIP13, BRD9, RNF5, KANK1, AGPAT1, PSMC5, FTSJ3, SYBU,
AMDHD2, INPP4B, TRIM11, PDE4B, SERPINA11, MITF, CXXC4, NUP210, RXRA, BEST3, ST3GAL6, KCNN3, ARAP3, NSUN3, DHFR2, GABRA4, SCO2, HERC6, RPS6KC1, PER1, CCNB3, SMOC1, AXL, IGF1, MROH1,
LCE4A, THOC3, ITGAL, LOC100132202, DGKB, BECN2, PABPC5, RHOG, BCL7A, SHLD2, GLUD1, MICU3, TPCN2, MRPL53, RFTN2, NOCT, SLC6A6, GJA1, BRWD3, NTF3, LCK, QDPR, AADACL2, ZFAND5, KRTAP23-1,
IQGAP2, H2BC13, H2AC13, CSF2RB, COX20, ARHGAP17, TNFAIP3, BAZ2A, TEX19, TSC22D4, OGFRL1, TECR, DNAJB1, TNFRSF21, PTPRD, ATP2A2, CAPG, SMARCD1, RNF183, DLG2, TRPV3, PSMA8, SULF1, PTPN2, ARHGAP24,
TCF4, QSER1, LOC388282, YEATS2, LRRC7, FBXO16, ZFYVE28, CFAP99, CCDC39, RTL10, GNB1L, COX16, KATNB1, ETV5, ARHGAP10, FAM168B, SOX8, PI4K2A, LMF1, AP5S1, OR1F1, INSIG2, SNX13, PLA2G4A, MRPS21,
FRMD4A, GTPBP1, IBTK, SEMA3A, PLAGL1, INSIG1, SMAP2, CCDC171, H3C4, PTP4A2, NCLN, SIGIRR, ZFP14, IL10RA, DAB2, ZNF770, EEF2, AP1AR, MRO, PROX1, ABCB8, SP1, PSMD6, DCP1A, GGA2,
CACNG7, ATP5F1A, PCMT1, CCDC186, PCBP1, ICAM1, LUZP2, NOMO2, HIRA, NPEPL1, WNT5A, HAVCR2, MAP3K13, ITM2C, IKBKE, COLQ, RGPD2, RGPD1, FAAP20, GCM2, NDE1, MKLN1, PDZRN3, UBOX5, TMPRSS3,
LMOD1, FASTKD5, NTNG2, TMEM263, CNDP1, NCR3, SLC9A4, IQCJ-SCHIP1, IQCJ, RNF135, JSRP1, NLRP1, GRAMD1B, LARS1, UCKL1, TBK1, MAPK10, PAX3, SST, CTHRC1, ANXA4, AAK1, SRFBP1, EPHA10, STX7,
PFN1, GOLGA6L1, RTP4, KCNIP1, SRGN, THAP10, LRRC49, SPAG5, ATP5MC2, TALDO1, SLC1A6, PARP9, DTX3L, MYO18A, CAPSL, HERC1, GLO1, GCNT2, CNPY1, OVGP1, ATP1A3, TUBA1B, TMEM8B, SCGB2B2, FAM221B,
LENG1, NDUFS3, KBTBD4, EPC1, POLR2J3, PTPN9, TP53I11, PBXIP1, ERGIC1, IZUMO2, AMPD3, CDKN2C, KRTAP10-4, NUFIP2, NUMA1, LRTOMT, SULT1A4, SULT1A3, CLEC12B, ATF6B, TNPO2, ROCK2, OAS1, MAP4K3, ST8SIA1,
ATOSA, SEC14L1, MGAM2, LRRC8B, SLC35A4, APBB3, SLC17A4, BHLHE22, EMC4, HEXB, QTMAN, CREBZF, APOL2, NEK8, MMP9, HTR3A, PM20D2, ZNF432, KIAA0319, TMED4, FLCN, KLC1, VN1R4, TRAFD1, ATP2B4,
TAOK3, FANCG, CLRN1, NMI, ITGB8, TDG, SND1, RIPOR2, KPNB1, ESPL1, GABRA3, BBS12, SERPINA12, BRINP3, GLCCI1, PHF21A, ZSWIM2, LRIF1, PIM2, DHX36, KCNA2, RAE1, UCP1, BRIP1, ANGPTL5,
PFKM, C1GALT1, ANK2, H2BC7, H2AC7, RTN4RL2, PSMD1, SCRT1, EIF2AK3, ARL4A, TRPC5, RTL4, TLNRD1, FYB2, CCKBR, UBXN4, CASP10, SPTA1, PDCD1, GFRA1, TMEM255B, RPP14, NRXN1, MAFG, HTD2,
ATP10D, FAM171B, APH1A, ARF1, WASHC1, KHK, APOC2, TRPA1, GNA12, ZNF827, TMX3, MANEA, CCDC102B, ARK2C, TNNI1, ESRRG, IFI44L, CCZ1, CHIT1, ZRANB2, CD1A, ZBTB8A, PLEKHO1, ELMO1, SELPLG,
GHR, DAAM1, CDKN2A, BMP1, PKIA, FEZ1, TMEM243, SCAF11, PJA2, SPATA17, GPATCH2, NBL1, TBCA, C12orf57, CFAP107, CNOT10, SLC24A3, IL16, RIMBP3C, RIMBP3B, MAPRE3, CFAP46, USP17L3, MARF1, CDK17,
NME7, NFIX, CARD6, BLZF1, IFIT1, CD14, EPB41L1, TNFSF15, SEMA6D, FBXL7, HIRIP3, SPRYD4, RPL7, RDH10, TENM2, PTK2, MEIG1, SPPL2A, M6PR, KLRG1, GPBP1, FOXD1, CLASP1, CPVL, SFRP2,
SF3B6, FAM228B, CARMIL1, NDP, ARAP1, NR1D2, NKIRAS1, EIF2S2, HMOX1, LLPH, LMAN1, CPED1, SCARA5, MSRB2, MOGS, KAT2B, LAX1, ST8SIA2, MIS18A, L3MBTL2, CPEB2, ACSM1, TXNDC5, NDNF, SKA1,
SLC44A5, LMO2, CCL19, SUPT16H, STAU1, SLC7A11, ATXN2L, H3C15, H3C14, THUMPD3, OR1N2, NOS1, EIF4E, TSPYL1, SLC2A12, IL2RB, DSE, UBXN7, TIGD2, ATAD2, ALX4, BTN3A2, GRM1, SRXN1, LOC645202,
CXCL2, SUFU, H2BC3, GNAQ, NPY4R, LY86, MIDEAS, HERPUD1, TCN2, PES1, BACC1, TAP1, NALF1, EDNRB, HTR3D, CD2AP, PPIA, RCOR3, RABL3, LARP1, DMAP1, HADHB, HADHA, TGM2, AEN,
MAP2K2, GPR88, GRAMD2B, KIFC3, TNFRSF11B, RGL1, EPRS1, COLEC10, NOL3, RGS1, AP3D1, TPT1, IFNE, UMAD1, ARF4, LCE1C, APOLD1, ANKRD40, TMEM100, H3C2, CCL3L3, CCL3L1, H2BC5, PLCXD2, KLK10,
CDH13, KLK6, IRAG2, PPP2R2A, USP17L8, TRPC7, RUNDC3B, ME1, CLIC1, CCL4L2, PIP4P1, DDR2, IKZF4, RHOBTB1, GABBR1, FCRL4, CEACAM20, SHROOM3, POLB, SLC45A4, CLEC12A, AKAP6, CCDC88B, IL1RAPL1, NPY5R,
GHITM, PBX1, TRIM38, MAP2K6, ETF1, OSTC, ST8SIA3, SRPK2, L3HYPDH, JKAMP, CSK, GTPBP3, GLIS1, SEC24D, RPH3A, ITGB3BP, EFCAB7, VPS39, GGCT, ECPAS, TAC4, SFT2D3, IQCB1, EAF2, NOL4,
LASP1, H2BC10, FBXO8, ETV4, CEP44, PIPOX, CHIC1, PATL1, TMEM220, ATXN7, RRP9, PARP3, ARHGEF15, PAX1, DEPTOR, PON1, THAP12, GVQW3, PITPNC1, NRROS, FMO1, ZNF592, PRMT5, DGKA, HOMER1,
CBX6, ASPM, WDR62, THAP8, FBXO4, CFLAR, WIPF2, NUDCD2, HMMR, CLCN3, YES1, JAG1, SESN1, PLEKHG1, WNT10B, NRSN2, BRD2, SELENOP, OPTN, CD68, CCDC3, CACNG3, SNAP29, PRDM1, PI4KA,
IL12A, ARAP2, DNAJC25-GNG10, DNAJC25, HACD1, EMB, SLC41A2, PAICS, OR9A4, MSR1, CITED2, ZPBP2, MIR1-1HG, RHOH, NDRG2, SPTSSA, SMG5, RUBCN, RAB5IF, HOPX, FCRL6, DPYSL3, ANO6, PRDM10, MAGOHB,
LEFTY2, INSC, GNAI2, UBP1, MED27, WDR81, KLK5, NPHP3, GAS2, EEF1A1, RAD54B, PRLH, GPRC5B, FSBP, SSTR3, DNAI3, PVALB, PRICKLE2, SLCO5A1, SLC35F5, RNF43, GALK2, EIF4G1, SNX32, PSMF1
